Organism: Macaca mulatta
Source: Gene Ontology annotations
Aspect: biological process
Evidence codes: IEA electronic annotation

Genes annotated directly: involved in, IEA (6):
INSR, CLEC7A, JCHAIN, H9H2V9, INS, CAMK1D

Further genes annotated to more specific terms (1):
LBP

GO term: positive regulation of respiratory burst
Any process that increases the rate frequency or extent of a phase of elevated metabolic activity, during which oxygen consumption increases; this leads to the production, by an NADH dependent system, of hydrogen peroxide (H2O2), superoxide anions and hydroxyl radicals.
Identifier: GO:0060267
Parent terms: is a positive regulation of metabolic process; is a regulation of respiratory burst
Regulates: positively regulates respiratory burst
Child terms with annotated genes: positive regulation of respiratory burst involved in inflammatory response (1)
